# bronchopulmonary dysplasia

Organism: Homo sapiens
Source: Harmonizome dataset GAD Gene-Disease Associations
Set type: disease
Association: gene-disease associations curated from genetic association studies
Measurement: genetic association by data aggregation from genome-wide association and other genetic association studies

Bronchopulmonary dysplasia is a chronic respiratory disease that results from complications related to lung injury during the treatment of respiratory distress syndrome in low-birth-weight premature infants or from abnormal lung development in older infants. Clinical signs are tachypnea, tachycardia and signs of respiratory distress such as intercostal recession, grunting and nasal flaring. (Orphanet Rare Disease Ontology, Orphanet_70589)

Genes (13):
- SFTPB (surfactant protein B)
- TNF (tumor necrosis factor)
- MMP14 (matrix metallopeptidase 14)
- SFTPA1 (surfactant protein A1)
- MMP2 (matrix metallopeptidase 2)
- SFTPD (surfactant protein D)
- MMP16 (matrix metallopeptidase 16)
- SFTPC (surfactant protein C)
- IL4 (interleukin 4)
- IL10 (interleukin 10)
- SFTPA2 (surfactant protein A2)
- ACE (angiotensin I converting enzyme)
- SERPINE1 (serpin family E member 1)
